# PMC6547541-13059 2019 1713 MOESM2 ESM.xlsx-Eig DN-Unnamed 27

Organism: Homo sapiens
Source: Enrichr library Rummagene signatures
Set type: gene sets mined from supplementary tables of open-access papers
Resource: https://rummagene.com/

Labelled down (218):
CCN1 CHRFAM7A CHRNA7 CILK1 CLCF1 CRY2 DUSP22 E2F1 E2F3 EDN1 EGFR EHD4 EIF2AK3 EIF4G1 ENTPD8 EPHA1 ERBB3 EZH2 F2RL1 FBP1 FMO5 FOSL2 FOXC1 FZD5 GALM
GALNT6 GALNT7 GDF15 GFUS GJB1 GNG2 GPC1 GPRC5A GSTA1 GSTA2 GSTA3 GSTA5 GULP1 HCFC1 HLA-DMA HMGA1 HOMER3 HTR3A HUNK IDE IGSF9 IL15RA IL17RE IL27RA IQGAP2
IQSEC2 IRF5 ITGA6 ITGB6 ITPKA ITPRID2 JUN KANK2 KCNQ1 KLF4 KLF6 LAMP3 LMO4 LRG1 LRRK1 LSR LTF LYN MAPK6 MARVELD3 MCCC1 MERTK MET METRNL MICA
MICALL1 MICB MKNK1 MMP14 MPST MPV17L MSRA MUC1 MYBBP1A MYO1C NDOR1 NEDD4 NEDD4L NET1 NFATC1 NFE2L3 NFKB2 NGEF NINJ1 NOL6 NPAS2 NRG4 OCLN ODAM OGFRL1
ONECUT1 ORAI1 OSBPL3 OSMR OTUD7B OTX1 OVOL1 PALM3 PAQR7 PDP1 PIP5K1B PIWIL4 PLA2G10 PLA2G1B PLBD1 PMEL POLD1 POLD4 POLE4 POLR2H POU2AF1 PPARD PPM1J PRDM16 PRKCSH
PROX1 PRR15 PSMB10 PSTPIP2 PTPN14 PTPRH PYGL RAB27B RAF1 RASEF RBM38 RBPJ REEP6 RELB RETSAT RHOD RIPK3 RNASE1 RNF144B RPS6KB2 SAMHD1 SAV1 SECTM1 SEL1L3 SEMA4G
SERPINA3 SERPINB1 SGK1 SHANK2 SIPA1 SLC16A7 SLC22A23 SLC25A15 SLC25A37 SLC26A9 SLC41A1 SLC9A1 SMAD1 SMAD6 SMAGP SMARCD1 SMARCD2 SMO SMPDL3B SP100 SP110 SPRY1 SPTBN5 SRPK1 TANC1
TARBP2 TC2N TCEA3 TCF3 TCIRG1 TET3 TGIF2 TJP1 TK1 TLR3 TM4SF1 TMC7 TMEM97 TMPRSS2 TNFRSF10A TNFRSF10B TNFRSF10C TNFRSF10D TNNI2 TPD52L1 TPST2 TRABD TRAF4 TRAF7 TRIM31
TRPM4 TSKU TST TTC7A UBA7 UBD UGT1A6 VTN WDR77 WWC1 YAP1 ZBTB16 ZBTB7B ZFHX3 ZFP36L1 ZNF704 ZNF710 ZYX

Study: PMC6547541
